Platelet alpha granule lumen
Homo sapiens, Enrichr library Jensen COMPARTMENTS

Set type: proteins located in a subcellular compartment
Resource: http://compartments.jensenlab.org/

Genes (54):
- APP (amyloid beta precursor protein)
- SPARC (secreted protein acidic and cysteine rich)
- HGF (hepatocyte growth factor)
- VWF (von Willebrand factor)
- VEGFA (vascular endothelial growth factor A)
- FGB (fibrinogen beta chain)
- LEFTY2 (left-right determination factor 2)
- FN1 (fibronectin 1)
- GAS6 (growth arrest specific 6)
- FGG (fibrinogen gamma chain)
- TIMP1 (TIMP metallopeptidase inhibitor 1)
- CLU (clusterin)
- AHSG (alpha 2-HS glycoprotein)
- FGA (fibrinogen alpha chain)
- SERPINA3 (serpin family A member 3)
- VEGFB (vascular endothelial growth factor B)
- PDGFB (platelet derived growth factor subunit B)
- PROS1 (protein S)
- PPBP (pro-platelet basic protein)
- A2M (alpha-2-macroglobulin)
- CFD (complement factor D)
- TMSB4X (thymosin beta 4 X-linked)
- TGFB2 (transforming growth factor beta 2)
- F5 (coagulation factor V)
- ACTN4 (actinin alpha 4)
- SERPINE1 (serpin family E member 1)
- PLG (plasminogen)
- SRGN (serglycin)
- ALB (albumin)
- VEGFC (vascular endothelial growth factor C)
- SERPING1 (serpin family G member 1)
- ACTN1 (actinin alpha 1)
- ACTN2 (actinin alpha 2)
- SERPINF2 (serpin family F member 2)
- TGFB1 (transforming growth factor beta 1)
- F13A1 (coagulation factor XIII A chain)
- ORM2 (orosomucoid 2)
- HRG (histidine rich glycoprotein)
- F8 (coagulation factor VIII)
- PF4 (platelet factor 4)
- ORM1 (orosomucoid 1)
- IGF1 (insulin like growth factor 1)
- ALDOA (aldolase, fructose-bisphosphate A)
- KNG1 (kininogen 1)
- THBS1 (thrombospondin 1)
- VEGFD (vascular endothelial growth factor D)
- PDGFA (platelet derived growth factor subunit A)
- TGFB3 (transforming growth factor beta 3)
- QSOX1 (quiescin sulfhydryl oxidase 1)
- EGF (epidermal growth factor)
- A1BG (alpha-1-B glycoprotein)
- ISLR (immunoglobulin superfamily containing leucine rich repeat)
- SERPINA1 (serpin family A member 1)
- MMRN1 (multimerin 1)
